Organism: Mus musculus
Source: DoRothEA, low-confidence levels D and E
Confidence scale: A (highest, curated) to E (lowest, predicted from motifs or co-expression)

Confidence E, negative mode of regulation (4):
- Ceacam15 (CEA cell adhesion molecule 15)
- Ceacam9 (CEA cell adhesion molecule 9)
- Itgb1 (integrin beta 1 (fibronectin receptor beta))
- Pdgfa (platelet derived growth factor, alpha)

Confidence E, positive mode of regulation (529):
Elapor2, Gnas, Cep44, Krtap3-2, Syde1, Foxo3, Alms1, Ushbp1, Celf1, Scamp1, Bmp5, Lztfl1, Rnf31, Rin3, Uhrf2, Dst, Hmgcll1, Dym, Bptf, Ifna13, Ebf2, S100a13, Frmpd4, Gprc5a, Eppin,
Tgfbi, Sult3a2, Ganc, Krtap3-3, Ogdh, Atp2b1, Hyal4, Cldn10, Nkd2, Prpsap2, Arrdc2, Syt1, Spsb3, Nudt3, Cgref1, Scrg1, Lbh, Cxcl17, Nfatc3, Fzd7, Pik3cg, Fzd1, Cdh18, Or5m9b, Krtap4-16,
Gpat2, Or51f1d, Foxred1, Ralgapa2, Krtap9-5, 2610028H24Rik, Alg1, Calhm2, Cfap69, Pierce2, Klhdc1, Grem2, Ndufaf8, Ifna12, Krtap5-2, Nfix, Ppp1r14a, Sema3a, Dpp4, Adhfe1, Nckap5, Ifna14, Fgd6, Kng1, Col6a1,
Meis3, Wdr90, Mtmr10, Des, Scn7a, Cep128, Cep290, Umodl1, Eif4g3, Dnah9, Ifna2, Apoo, Pdgfrb, Spink5, Nkd1, Defb22, Lrp10, Specc1, Mmp21, Col5a2, Slc24a2, Arfgef1, D8Ertd738e, Pcdh17, Nherf2,
Il18r1, Brinp1, Zc2hc1a, Abcb1a, Rprd1a, Ctnnbl1, Catsperb, Adh1, Sh3d19, Dpep2, Samd3, Dhx8, Olfml3, Exoc3l4, Dlx5, Or51f1e, Ubap2l, Lef1, Cenpi, Kdm2b, Cyp2s1, Adgrf5, Tnfrsf1a, Eid2, Ifna5,
Ephb1, Nupr2, Adat2, Fam13a, Lpar6, Nsd2, Dcps, Mfap4, Ptpn12, Pak3, Ramp2, Apod, Sstr2, Cd34, Ivns1abp, Usp30, Rab33a, Mb, Spint4, Grb14, Spart, Ifna1, Pcdh9, Efcab9, Epb41,
Unc5c, Tmem204, Col4a6, Ccdc78, Rit2, C1s2, Slc67a1, Arsb, Dmc1, Nherf4, Cxcl12, Capn2, Cygb, Ssb, Mn1, Rspo1, Mta3, Chrm3, Prkce, Dennd2b, Nme7, Cpa2, Abcb1b, 4921536K21Rik, Dio3,
Nubp2, Ifna15, Epb41l2, Nrp2, Zfp667, Tbx5, Nat3, Trappc2, Atl3, Hs6st2, Ptgis, Bdp1, Klhl2, Unc13c, Mrln, Ppp1r12a, Mpzl1, Col8a2, Agfg1, Spata7, Chd1, Brwd1, Arid4b, Gli2, Zkscan8,
Negr1, Klrd1, Fnbp1l, Pcdha12, Mapkap1, Foxs1, Vangl1, Entr1, Cyp2a12, Zfp592, Usp36, Gngt1, Arih2, Shank3, Fhad1, C1qtnf7, Macf1, Arrb1, Cfap90, Nexn, Or4e2, Thoc2, Or5m9, Cavin1, Plcb1,
Fahd2a, Ltap1, Sparc, Scrn3, Tti1, Inmt, Helz, Dync1li1, Arhgef10, Trp53bp1, Cdyl, Fmo3, Adgra2, Tgfb1i1, Dse, Kcnj8, Ccn5, Mrpl37, Immt, Selenop, Rhobtb1, Zfp423, Tmem119, Foxp2, Pde5a,
Prdx4, Parvg, Slitrk2, Adgrd1, Wrn, C1s1, Rabgap1l, St6galnac1, Cyp7b1, Tfap2c, Prkar2b, Hpx, Vcf2, Cttn, Map1a, Krtap10-10, P2rx2, Ntn1, Agbl4, Il12rb2, Atad2b, Phax, Anapc4, Ndrg1, Exosc2,
Kdm4c, Cyp39a1, Col6a2, Depp1, Lama1, Sobp, Nup188, Slc6a2, Ifna9, Tmem200a, Tbx2, Plaa, Epsti1, Art1, Il10rb, Pth1r, Rnf19a, Atpaf1, Kcnq4, Pgap4, Ckap5, Cyp2a22, Cped1, Tmem47, Osbp,
Klhl23, Slit2, Olfm1, Tnfsf18, Fbln1, Olfml2a, Hmgcr, Map9, Lacc1, Peli1, Tcf7l1, Kcnq1, Kdr, Hacd4, Slc47a1, Pcolce2, Zfp11, Wasf2, Scube1, Tbck, Klrg1, Myo16, Slco5a1, Ifna7, Or51m1,
St8sia3, Zfp395, Lemd3, Pof1b, Tnxb, Foxo4, Ppm1d, Piwil2, Erc1, Slc7a2, Dhx36, Dpf3, Hmgcl, Grm1, B4galt3, Rnf38, Grid1, Wdfy3, Mtif2, Cox4i2, Fez1, Slc35f1, Efna3, Med30, Sh3kbp1,
Or13c3, Ror2, Adamts6, Sult3a1, Hspa12b, Tst, Fkbp15, Eps8l2, Rgs4, Arap2, Krtap3-1, Sik3, Dnai2, Sod3, Nsfl1c, Hbb-y, Ifnab, Mical2, Pla2g5, Zbtb32, Plcb4, Tnfsf12, Dnajc25, Kif2a, Ccdc181,
Fbxl17, Defb34, Elfn1, Gli1, Pdpr, Sfrp2, Rbpms, Phlda1, Tepsin, Mrgprf, Xpnpep2, Kng2, Psph, Prkg2, Usp47, Tyrp1, Ghdc, Raf1, Mllt10, Dbr1, Tectb, Rgs1, Slpi, Aspn, Gpx6,
Heatr1, Spink7, Gata2, Kif26a, Ttc23l, Pdcd1lg2, Ttf2, Blzf1, Bbx, Krtap10-4, Twist2, Muc4, Ncstn, Cds2, Arhgap21, Mmp13, Cirsr, Jam3, Zfp777, Klhl38, Csn1s1, Fgf20, Spaca1, Ifna16, Tacr2,
Arid2, Tpbg, Psd4, Serpina9, Atp2c1, Itgbl1, Fryl, Sult5a1, Bambi, C7, Hexb, Ptprs, Coro2b, Tdp1, Or51f1, Itpr2, Galnt18, Gemin8, Prima1, BC035947, Abhd12b, Has2, Frmd3, Cep170, Lamc3,
Tspan8, Phlpp1, Ifna11, Maff, Adamtsl1, Slc5a8, Chrm2, Cdh9, Nr2f2, Nr1d2, Adamtsl2, Nxpe4, Ifna4, Spon2, Adamts10, Purg, Clca1, Bgn, Tshz3, Dpagt1, Prrx2, Epha7, Pbx1, Abhd12, Rbpms2,
Ano3, Bcas3, Rnf111, Efhd1, Epas1, Alkbh3, Slc44a5, Hinfp, Lims2, Ranbp1, Rbp4, Os9, Yipf6, AW554918, Mcts1, Igfbp4, Parp9, Boc, Clec14a, Abcb8, Bex3, Arhgap25, Nln, Ccdc136, Ifna6,
Nat1, Nek1, Glp2r, Met, En2, Pcnt, Zfp638, Foxf1, Klhl40, Crls1, Pla2g4e, Nat2, Ugt8a, Or6a2, Sry, Slc35h1, Axl, Kank3, Prdm8, Evi5, Ptgfrn, Defb15, Svep1, Hydin, Abhd4,
Gria2, Cd69, Fanci, Plgrkt

Transcription factor: Foxf2 (forkhead box F2)
